# PC(20:3(8Z,11Z,14Z)/14:0)

Organism: Homo sapiens
Source: Harmonizome dataset HMDB Metabolites of Enzymes
Set type: metabolite
Association: protein-metabolite associations by manual literature curation
Measurement: association by literature curation

Genes (77):
ABCB4, APOA5, ARFGAP1, ATP10A, ATP10B, ATP10D, ATP11A, ATP11B, ATP11C, ATP8A1, ATP8A2, ATP8B1, ATP8B2, ATP8B3, ATP8B4, ATP9A, BDH1, CEPT1, CHKA, CHPT1, CLC, LCAT, LPCAT1, LPCAT2, LPCAT3,
LRAT, LYPLA1, LYPLA2, MOGAT2, PCTP, PCYT1A, PCYT1B, PEBP1, PEBP4, PEMT, PITPNA, PITPNB, PITPNM1, PITPNM2, PITPNM3, PLA2G10, PLA2G12A, PLA2G12B, PLA2G15, PLA2G1B, PLA2G2A, PLA2G2C, PLA2G2D, PLA2G2E, PLA2G2F,
PLA2G3, PLA2G4A, PLA2G4B, PLA2G4C, PLA2G4D, PLA2G4E, PLA2G4F, PLA2G5, PLA2G6, PLB1, PLCD3, PLD1, PLD2, PLD3, PLD4, PLD6, PLSCR1, PLSCR2, PLSCR3, PLSCR4, PLSCR5, PLTP, PNPLA6, PTDSS1, SCGB1A1,
SGMS1, SGMS2

Link: http://www.hmdb.ca/metabolites/HMDB08394
